GO term: mitochondrial transport
Species: Mus musculus
Database: Gene Ontology annotations
Description: Transport of substances into, out of or within a mitochondrion.
Identifier: GO:0006839
Parent terms: is a intracellular transport
Child terms with annotated genes: mitochondrion to lysosome vesicle-mediated transport (3); mitochondrial transmembrane transport (49); mitochondrial protein import pathway (42)
Aspect: biological process
Evidence codes: IBA biological aspect of ancestor; IEA electronic annotation; IMP mutant phenotype; ISO sequence orthology; ISS sequence or structural similarity; TAS traceable author statement

Genes annotated directly (14):
- Ucp1 (uncoupling protein 1 (mitochondrial, proton carrier)): involved in, ISO; IEA
- Crym (crystallin, mu): involved in, ISO
- Kif5b (kinesin family member 5B): acts upstream of or within, TAS PMID:11486041
- Slc25a10 (solute carrier family 25 (mitochondrial carrier, dicarboxylate transporter), member 10): acts upstream of or within, ISO PMID:10567211
- Htt (huntingtin): acts upstream of or within, IMP PMID:15340079
- Slc25a46 (solute carrier family 25, member 46): acts upstream of or within, IMP (occurs in neuron; occurs in cerebellum) PMID:28934388
- Slc25a20 (solute carrier family 25 (mitochondrial carnitine/acylcarnitine translocase), member 20): involved in, IBA
- Mtx2 (metaxin 2): involved in, ISS; IEA; ISO
- Psen1 (presenilin 1): acts upstream of or within, IMP PMID:12805290
- Tmem14c (transmembrane protein 14C): acts upstream of or within, IMP PMID:25157825
- Ucp2 (uncoupling protein 2 (mitochondrial, proton carrier)): involved in, ISO; IEA
- Flvcr1 (feline leukemia virus subgroup C cellular receptor 1): acts upstream of or within, ISO | involved in, IBA
- Nptx1 (neuronal pentraxin 1): involved in, ISO; IEA
- Slc25a24 (solute carrier family 25 (mitochondrial carrier, phosphate carrier), member 24): involved in, IEA; ISO

Further genes annotated to more specific terms (67):
- Pam16 (presequence translocase-asssociated motor 16)
- Sfxn4 (sideroflexin 4)
- Sfxn2 (sideroflexin 2)
- Vps35 (VPS35 retromer complex component)
- Timm8a1 (translocase of inner mitochondrial membrane 8A1)
- Tomm34 (translocase of outer mitochondrial membrane 34)
- Trmt10b (tRNA methyltransferase 10B)
- Hspa4 (heat shock protein family A (Hsp70) member 4)
- Tomm40l (translocase of outer mitochondrial membrane 40-like)
- Timm22 (translocase of inner mitochondrial membrane 22)
- Col6a1 (collagen, type VI, alpha 1)
- Tomm40 (translocase of outer mitochondrial membrane 40)
- Mpc1l (mitochondrial pyruvate carrier 1 like)
- Prkn (parkin RBR E3 ubiquitin protein ligase)
- Slc25a40 (solute carrier family 25, member 40)
- Vdac3 (voltage-dependent anion channel 3)
- Slc25a2 (solute carrier family 25 (mitochondrial carrier, ornithine transporter) member 2)
- Dnajc15 (DnaJ heat shock protein family (Hsp40) member C15)
- Ucp3 (uncoupling protein 3 (mitochondrial, proton carrier))
- Gfer (growth factor, augmenter of liver regeneration)
- Timm13 (translocase of inner mitochondrial membrane 13)
- Timm10 (translocase of inner mitochondrial membrane 10)
- Hsp90aa1 (heat shock protein 90, alpha (cytosolic), class A member 1)
- Agk (acylglycerol kinase)
- Tomm70a (translocase of outer mitochondrial membrane 70A)
- Aifm1 (apoptosis-inducing factor, mitochondrion-associated 1)
- Cpt1b (carnitine palmitoyltransferase 1b, muscle)
- Cpt2 (carnitine palmitoyltransferase 2)
- Pink1 (PTEN induced putative kinase 1)
- AU015836 (expressed sequence AU015836)
- Mpc2 (mitochondrial pyruvate carrier 2)
- Sfxn5 (sideroflexin 5)
- Tomm7 (translocase of outer mitochondrial membrane 7)
- Mtch2 (mitochondrial carrier 2)
- Mpc1 (mitochondrial pyruvate carrier 1)
- Dnlz (DNL-type zinc finger)
- Timm44 (translocase of inner mitochondrial membrane 44)
- Hspd1 (heat shock protein 1 (chaperonin))
- Ccs (copper chaperone for superoxide dismutase)
- Timm23 (translocase of inner mitochondrial membrane 23)
- Tomm22 (translocase of outer mitochondrial membrane 22)
- Tomm20l (translocase of outer mitochondrial membrane 20-like)
- Chchd4 (coiled-coil-helix-coiled-coil-helix domain containing 4)
- Slc25a38 (solute carrier family 25, member 38)
- Vdac1 (voltage-dependent anion channel 1)
- Romo1 (reactive oxygen species modulator 1)
- Dnajc19 (DnaJ heat shock protein family (Hsp40) member C19)
- Timm21 (translocase of inner mitochondrial membrane 21)
- Abcb10 (ATP-binding cassette, sub-family B member 10)
- Tomm20 (translocase of outer mitochondrial membrane 20)
- Vdac2 (voltage-dependent anion channel 2)
- Timm10b (translocase of inner mitochondrial membrane 10B)
- Samm50 (SAMM50 sorting and assembly machinery component)
- Grpel2 (GrpE-like 2, mitochondrial)
- Slc25a15 (solute carrier family 25 (mitochondrial carrier ornithine transporter), member 15)
- Ndufa13 (NADH:ubiquinone oxidoreductase subunit A13)
- Timm17a (translocase of inner mitochondrial membrane 17a)
- Grpel1 (GrpE-like 1, mitochondrial)
- Slc25a39 (solute carrier family 25, member 39)
- Mtch1 (mitochondrial carrier 1)
- Slc25a29 (solute carrier family 25 (mitochondrial carrier, palmitoylcarnitine transporter), member 29)
- Timm29 (translocase of inner mitochondrial membrane 29)
- Sfxn3 (sideroflexin 3)
- Sfxn1 (sideroflexin 1)
- Timm17b (translocase of inner mitochondrial membrane 17b)
- Timm9 (translocase of inner mitochondrial membrane 9)
- Timm50 (translocase of inner mitochondrial membrane 50)
